Synaptic term: maintenance of alignment of postsynaptic density and presynaptic active zone
Species: Homo sapiens
Database: SynGO
GO term: GO:0099559

Annotated genes (2):
- TENM2 (teneurin transmembrane protein 2): PMID 22426000 (intacttissue, em, confocal, knockout, rnai, antibody)
- TENM2;TENM3;TENM4;TENM1: PMID 22426000 (intacttissue, em, confocal, knockout, rnai, antibody)
